regulation of cell cycle
Candida tropicalis MYA-3404, Gene Ontology annotations

Any process that modulates the rate or extent of progression through the cell cycle.

Identifier: GO:0051726
Synonyms: cell cycle modulation; cell cycle regulation; control of cell cycle progression; modulation of cell cycle progression; regulation of cell cycle progression; regulation of progression through cell cycle
Parent terms: is a regulation of cellular process
Regulates: regulates cell cycle
Child terms with annotated genes: regulation of mitotic cell cycle (21); regulation of cell cycle process (32); negative regulation of cell cycle (20); positive regulation of cell cycle (2)
Aspect: biological process
Evidence codes: IEA electronic annotation

Genes annotated directly: acts upstream of or within, IEA (13):
- CCN1 (Ccn1p)
- CDC28 (cyclin-dependent serine/threonine-protein kinase)
- CLB2 (B-type cyclin)
- CLB4 (B-type cyclin)
- CLN3 (cyclin)
- CTRG_03029 (uncharacterized protein)
- CTRG_03825 (uncharacterized protein)
- CTRG_04408 (uncharacterized protein)
- ERB1 (Erb1p)
- HSL1 (protein kinase)
- NRM1 (Nrm1p)
- PCL1 (Pcl1p)
- PCL2 (cyclin)

Further genes annotated to more specific terms (34):
- MPS1 (serine/threonine/tyrosine protein kinase)
- SGO1 (Sgo1p)
- MAD2 (spindle checkpoint protein)
- DDC1 (Ddc1p)
- GLC7 (type 1 serine/threonine-protein phosphatase catalytic subunit)
- HOG1 (mitogen-activated protein kinase)
- CTRG_06132 (uncharacterized protein)
- RAD9 (chromatin-binding protein)
- AHR1 (Zn(II)2Cys6 transcription factor AHR1)
- SOL1 (Sol1p)
- MEC3 (Mec3p)
- TEL1 (DNA-binding protein kinase)
- CTRG_02793 (PIKK family serine/threonine-protein kinase)
- CDC23 (anaphase promoting complex subunit)
- CTRG_00903 (protein kinase)
- CTRG_03964 (uncharacterized protein)
- HMO1 (Hmo1p)
- ACE2 (DNA-binding transcription factor)
- SDS22 (type 1 protein phosphatase-activating protein)
- CDC14 (phosphoprotein phosphatase)
- USO5 (Uso5p)
- CTRG_05256 (uncharacterized protein)
- CTRG_02816 (uncharacterized protein)
- MFALPHA (mating pheromone alpha)
- CDH1 (Cdh1p)
- GIN1 (chromatin-modulating protein)
- CTRG_00743 (uncharacterized protein)
- ESP1 (separase)
- DBF2 (serine/threonine-protein kinase)
- BUB2 (Bub2p)
- SFP1 (zinc-coordinating transcription factor)
- RAD53 (serine/threonine/tyrosine protein kinase)
- MMS21 (SUMO ligase)
- BUB1 (protein kinase)
